Relations of Homo sapiens CHD1 in MSigDB transcription factor motif sets, through Pathway Commons

CHD1 has its expression controlled by FOXF2; FOXJ1; FOXO1; FOXO4; FOXQ1; HSF1; LEF1; MAZ; SRY.